Organism: Drosophila melanogaster
Source: Alliance of Genome Resources disease annotations
Evidence codes: IEA electronic annotation

Associated genes (5):
- CG32264 (uncharacterized protein): implicated via orthology, IEA based on PHACTR1 (Hsa)
- Cyp18a1 (Cytochrome P450 18a1): implicated via orthology, IEA based on CYP2R1 (Hsa)
- if (inflated): implicated via orthology, IEA based on Itgav (Rno)
- InR (Insulin-like receptor): marker via orthology, IEA based on Igf1r (Rno)
- Tes (Testin): marker via orthology, IEA based on LMCD1 (Hsa)

Further genes annotated to more specific terms (7):
- Myc (Myc)
- p53 (p53)
- Ho (Heme oxygenase)
- Ace (Acetylcholine esterase)
- mys (myospheroid)
- rl (rolled)
- Oda (Ornithine decarboxylase antizyme)

Disease: coronary stenosis
Narrowing or constriction of a coronary artery.
Identifier: DOID:4248
Synonyms: coronary artery stenoses; coronary artery stenosis; coronary stenoses
Parent terms: is a coronary artery disease; is a Coronary Disease
Child terms with annotated genes: coronary restenosis (7)
